# ZINC 03369470

Organism: Homo sapiens
Source: DGIdb

Targets (14):
- ADAMTSL4-AS1 (ADAMTSL4 antisense RNA 1): DTC
- APEX1 (apurinic/apyrimidinic endodeoxyribonuclease 1): DTC
- BAZ2B (bromodomain adjacent to zinc finger domain 2B): DTC
- BLM (BLM RecQ like helicase): DTC
- DNMT1 (DNA methyltransferase 1): DTC
- EHMT2 (euchromatic histone lysine methyltransferase 2): DTC
- KDM4A (lysine demethylase 4A): DTC
- PKM (pyruvate kinase M1/2): DTC
- POLB (DNA polymerase beta): DTC
- POLH (DNA polymerase eta): DTC
- POLI (DNA polymerase iota): DTC
- POLK (DNA polymerase kappa): DTC
- RECQL (RecQ like helicase): DTC
- SUMO1 (small ubiquitin like modifier 1): DTC
